# familial febrile seizures

Organism: Homo sapiens
Source: Rat Genome Database disease ontology annotations
Evidence codes: IAGP association of genotype and phenotype

A brain disease characterized by seizures during childhood associated with febrile episodes without any evidence of intracranial infection or defined pathologic or traumatic cause with a familial pattern of inheritance.

Genes annotated directly (1):
- ATP6V0C (ATPase H+ transporting V0 subunit c): IAGP from ClinVar PMID:25741868

Further genes annotated to more specific terms (5):
HCN2 ADGRV1 GABRG2 CPA6 SCN1A

Identifier: DOID:0111297
Synonyms: familial febrile convulsions; FEB
Parent terms: is a Febrile Seizures
Child terms with annotated genes: familial febrile seizures 8 (1); familial febrile seizures 4 (1); familial febrile seizures 1 (2); familial febrile seizures 11 (1); familial febrile seizures 2 (1); Familial Febrile Seizures 3A (1)
